# LINC01618

Organism: Homo sapiens
Source: Enrichr library lncHUB lncRNA Co-Expression
Set type: genes whose expression correlates most with the named gene across public RNA-seq samples
Resource: https://amp.pharm.mssm.edu/lnchub/

Genes (100):
- PRSS37 (serine protease 37)
- ZC3H8 (zinc finger CCCH-type containing 8)
- ZSCAN5A (zinc finger and SCAN domain containing 5A)
- C18orf54 (chromosome 18 open reading frame 54)
- DEFB118 (defensin beta 118)
- SLC19A4P (solute carrier family 19 member 4, pseudogene)
- CEP78 (centrosomal protein 78)
- TMEM225 (transmembrane protein 225)
- PPAT (phosphoribosyl pyrophosphate amidotransferase)
- OR3A3 (olfactory receptor family 3 subfamily A member 3)
- GJD4 (gap junction protein delta 4)
- CEP152 (centrosomal protein 152)
- SLC35G5 (solute carrier family 35 member G5)
- OR5AP2 (olfactory receptor family 5 subfamily AP member 2)
- CRX (cone-rod homeobox)
- DEPDC4 (DEP domain containing 4)
- ANKRD20A3P (ankyrin repeat domain 20 family member A3, pseudogene)
- GOLGA6A (golgin A6 family member A)
- LRRC37B (leucine rich repeat containing 37B)
- ZNF26 (zinc finger protein 26)
- CD160 (CD160 molecule)
- CCDC62 (coiled-coil domain containing 62)
- GSTT4 (glutathione S-transferase theta 4)
- OR6S1 (olfactory receptor family 6 subfamily S member 1)
- ZNF519 (zinc finger protein 519)
- ZNF326 (zinc finger protein 326)
- GOLGA6L2 (golgin A6 family like 2)
- ANKRD13B (ankyrin repeat domain 13B)
- ANKRD20A2P (ankyrin repeat domain 20 family member A2, pseudogene)
- DKKL1 (dickkopf like acrosomal protein 1)
- SMIM8 (small integral membrane protein 8)
- NFILZ (NFIL3 like basic leucine zipper)
- PCDHB1 (protocadherin beta 1)
- OR4K2 (olfactory receptor family 4 subfamily K member 2)
- UBE3D (ubiquitin protein ligase E3D)
- SPATA3 (spermatogenesis associated 3)
- CST8 (cystatin 8)
- KCNJ14 (potassium inwardly rectifying channel subfamily J member 14)
- LYPD4 (LY6/PLAUR domain containing 4)
- KPNA5 (karyopherin subunit alpha 5)
- OR2B3 (olfactory receptor family 2 subfamily B member 3)
- GOLGA8F (golgin A8 family member F)
- ASB18 (ankyrin repeat and SOCS box containing 18)
- GATAD2B (GATA zinc finger domain containing 2B)
- FAM221B (family with sequence similarity 221 member B)
- POU2F1 (POU class 2 homeobox 1)
- ATAT1 (alpha tubulin acetyltransferase 1)
- ERVMER34-1 (endogenous retrovirus group MER34 member 1, envelope)
- MKRN3 (makorin ring finger protein 3)
- CCDC88A (coiled-coil and HOOK domain protein 88A)
- RPS6KA5 (ribosomal protein S6 kinase A5)
- TMEM271 (transmembrane protein 271)
- C20orf203 (chromosome 20 open reading frame 203)
- PROP1 (PROP paired-like homeobox 1)
- TEX54 (testis expressed 54)
- CEP135 (centrosomal protein 135)
- USP46 (ubiquitin specific peptidase 46)
- DEFB105A (defensin beta 105A)
- CMTM1 (CKLF like MARVEL transmembrane domain containing 1)
- ATAD5 (ATPase family AAA domain containing 5)
- RBM26 (RNA binding motif protein 26)
- OR6C65 (olfactory receptor family 6 subfamily C member 65)
- CBLL2 (Cbl proto-oncogene like 2)
- ARHGAP33 (Rho GTPase activating protein 33)
- OR5A1 (olfactory receptor family 5 subfamily A member 1)
- SPACDR (sperm acrosome developmental regulator)
- PPP5D1P (PPP5 tetratricopeptide repeat domain containing 1, pseudogene)
- OR10K1 (olfactory receptor family 10 subfamily K member 1)
- TRIM75 (tripartite motif containing 75)
- ANKRD20A4P (ankyrin repeat domain 20 family member A4, pseudogene)
- GOLGA6D (golgin A6 family member D)
- EXD1 (exonuclease 3'-5' domain containing 1)
- GVQW3 (GVQW motif containing 3)
- MMS22L (MMS22 like, DNA repair protein)
- GLT6D1 (glycosyltransferase 6 domain containing 1)
- GOLGA8G (golgin A8 family member G)
- CCSAP (centriole, cilia and spindle associated protein)
- CATSPER4 (cation channel sperm associated 4)
- CYLC2 (cylicin 2)
- ZNF8 (zinc finger protein 8)
- OR5W2 (olfactory receptor family 5 subfamily W member 2)
- DCLRE1C (DNA cross-link repair 1C)
- GALNTL5 (polypeptide N-acetylgalactosaminyltransferase like 5)
- ZIM3 (zinc finger imprinted 3)
- OR9Q1 (olfactory receptor family 9 subfamily Q member 1)
- SCLT1 (sodium channel and clathrin linker 1)
- SLC35G4 (solute carrier family 35 member G4)
- ANKRD20A1 (ankyrin repeat domain 20 family member A1)
- GOLGA6C (golgin A6 family member C)
- ZBTB35 (zinc finger and BTB domain containing 35)
- HACE1 (HECT domain and ankyrin repeat containing E3 ubiquitin protein ligase 1)
- DAOA (D-amino acid oxidase activator)
- DPF1 (double PHD fingers 1)
- TAAR5 (trace amine associated receptor 5)
- CRYGA (crystallin gamma A)
- SPDYE8 (speedy/RINGO cell cycle regulator family member E8)
- C20orf173 (chromosome 20 open reading frame 173)
- ZGRF1 (zinc finger GRF-type containing 1)
- SLC35G3 (solute carrier family 35 member G3)
- GOLGA6B (golgin A6 family member B)
